Organism: Gallus gallus
Source: Gene Ontology annotations
Aspect: molecular function
Evidence codes: IBA biological aspect of ancestor; IEA electronic annotation

Genes annotated directly (3):
- JMJD6 (arginine demethylase and lysine hydroxylase): enables, IBA; IEA
- HEXIM1 (hexamethylene bisacetamide inducible 1): enables, IEA
- TAF7 (TATA-box binding protein associated factor 7): enables, IEA

GO term: P-TEFb complex binding
Binding to a P-TEFb complex.
Identifier: GO:0106140
Parent terms: is a protein-containing complex binding
